long-term synaptic depression
Homo sapiens, Harmonizome dataset GO Biological Process Annotations 2023

A process that modulates synaptic plasticity such that synapses are changed resulting in the decrease in the rate, or frequency of synaptic transmission at the synapse. (Gene Ontology, GO_0060292)

Link: http://amigo.geneontology.org/amigo/term/GO_0060292
Set type: biological process
Association: gene-biological process associations from curated gene annotations
Measurement: association by literature curation

Genes (7):
- ARF1 (ARF GTPase 1)
- SLC24A1 (solute carrier family 24 member 1)
- SLC24A2 (solute carrier family 24 member 2)
- PLK2 (polo like kinase 2)
- SHANK2 (SH3 and multiple ankyrin repeat domains 2)
- PRRT1 (proline rich transmembrane protein 1)
- PICK1 (protein interacting with PRKCA 1)
